# Nfatc1 (nuclear factor of activated T cells, cytoplasmic, calcineurin dependent 1)

Organism: Mus musculus
Source: ChIP-Atlas target genes
Method: ChIP-seq peaks within 1 kb of the transcription start site, averaged over public experiments; at most 1,000 genes are listed

Genes ranked by mean peak score (1000):
Rps29, Oasl1, Srsf7, Arhgap19, Ing1, Asmt, Taf13, H4f16, H4c8, Polr2a, Fxyd5, Rdm1, Spg11, Gtf3c6, Ier5, Gadd45b, Jpt1, H2-L, H2-D1, Rpl3, Fam53c, Kbtbd7, Errfi1, Calm1, Glul,
Nabp1, Gtf2b, Ilf2, Flvcr1, Ptpn2, Jund, BC005537, Taf4, Etnk1, Naaa, Pdgfb, Arid5a, Ints6, Nufip2, Nrp2, Lfng, Zbtb37, Arrdc2, Fth1, Fblim1, Eif4g2, Insig1, Drg1, B2m, Nfkbia,
H3f3b, Tbc1d20, Slc9a1, Hsp90aa1, H4c18, Acer3, Csrnp2, Pheta1, Tnrc6c, Ppp1r12a, Actb, Hnrnpab, Grcc10, Dnajb9, Klhl21, Trim29, Rbm33, Ifrd1, Junb, Eapp, Srsf3, Srsf2, Mfsd11, Slc38a2, Serinc3,
Sptan1, Sgk1, Amd2, Amd1, Kdm4c, H2ax, Mylip, Atg4d, Ccdc62, Sspn, Plec, Calr, Sgf29, Tex14, Rps8, Znfx1, Tmem179b, Utp14b, Acsl3, Gapdh, Baiap2, Rsrp1, Trp53inp2, Ctsl, Btg2,
Sub1, Rnd1, Cited2, Zfand5, Dennd6a, Chchd2, Taf1d, Bkgd, Gpx1, Swap70, Cast, Calm2, Wsb1, Cebpa, Aasdh, Slc3a2, Rsrc2, Kntc1, Tfrc, Zfp568, Zfp619, Snw1, Zfp386, Ubb, Slc66a3,
Pabpc1, Cfap97, Slc1a5, Rbbp6, Tnfaip2, Ptpre, Fus, Fubp1, Dnajb4, Cog8, Acly, H4c3, Rplp0, Dglucy, Tmem175, Mustn1, Gak, Sgcd, Npm2, Slc25a4, Ucp2, Tm2d1, Phaf1, Rgl1, Mat2a,
Arpc5, Nme1, Hnrnph1, Wbp4, Elf1, Eif4a1, Arl4d, Birc5, Btg1, Asph, Rps2, Vegfa, Epc1, Zfp944, Zfp758, Ifi30, Sun1, H1f8, Rps9, Raly, Baz1a, Ptpn22, Trp53inp1, Rrn3, Ldha,
Mcl1, Med21, Srr, Smg6, Rps20, Mob1a, Gadd45a, Txn1, Srsf6, Slc26a2, Zbtb44, Rps3, Cotl1, Aplp2, Vim, Rnaset2b, Rnaset2a, Dbnl, Znhit1, Plod3, Btbd9, Rnf14, Pts, Nrf1, Styxl1,
Mdh2, Ncoa3, Zfp213, Oxsm, Ngly1, Urgcp, Klf7, Ier2, Zbtb9, Tubb6, Tsc22d1, Sdc4, Poldip3, Adam5, Paxip1, Hspa5, Rtn3, H3c13, H2bc18, Ftl1, Ddx5, Cep95, Jak1, Focad, Sf3b1,
Sertad1, Rpl9, Lias, Ctsb, Mapk14, Rbm38, Arl15, Glo1, Fam107b, Tmem14c, Fnbp1, Vcl, Tob1, Slc37a2, Tra2b, Bsg, Cox5a, Rnf19b, Spg7, Mad2l1bp, Sumf1, Tbc1d13, H4c17, Itprip, Arl6ip1,
Gls, Aldoa, Rfx3, Acap2, Ppp1r8, Lsm14a, H3c7, H2bc9, Map2k1, Ccnl1, Tor1b, Rps6, Rb1cc1, Npc2, Isca2, Cdk13, Tatdn1, Pik3ca, Ndufb9, H4c4, Cebpd, Tut7, Rpl23, Rnf34, Zfp943,
Zfp942, Ndufb6, Wdr77, Atp5pb, Zfp36, Trpm7, Zfp36l2, Lmna, H3c15, H3c14, H2ac19, H2ac18, Rsbn1l, Cat, Tagln2, Rnf103, Ctnnb1, Ttc7, Fos, Ddx3x, Taf4b, Rhob, Psmd8, Lrch3, Hmox2,
Ddit3, Irf1, Srsf5, Rfk, Itga4, H3c6, Dhx9, Camsap2, Txnip, Tmx1, Lypla1, H4c9, Slc25a3, Slc25a30, Slbp, Fbxw2, Eef1a1, Vma12, Rad18, Ppp3ca, Por, Poldip2, Nrip1, Slc5a3, Rrm2b,
Rpl10a, Mrps6, Ep400, Kif5b, Dgat1, Nherf1, Sesn2, Arhgap18, Senp5, Msto1, H4c11, Slc30a9, Rft1, Alas1, Alad, Creb1, Cdpf1, Tsc22d2, Rheb, Myo1c, Rpl15, Nkiras1, Nsun3, Mrps35, Mgat1,
Hsp90ab1, H2ac25, Sacm1l, Zfyve16, Ptpa, Crat, Clic4, Ostf1, Nmrk1, Gtf2a1, Dnaja1, Dmxl1, Atp1a1, Kctd18, Ccng1, Dync1h1, Dlat, Yeats4, Siah2, Ern1, Klf6, Usp33, Lcmt2, Cdc5l, Mapda,
Zfp655, Slc29a3, Tbc1d5, Smg5, Ndufa6, Ctnnd1, Slc25a5, Rnpc3, Mapk1, Man1a2, Appbp2, Taf2, Glg1, Nfu1, Zfp963, Ppp3cb, Phykpl, Napepld, Mef2a, Alg1, Rnf146, Rnd3, Ephx1, Clk1, Rpl7a,
Pag1, Med22, Nucleolin, Hnrnpa2b1, Cbx3, Prkcd, H1f4, Tmem65, Tent4a, Atox1, Tubb4b, Zdhhc17, Setd4, Ppp1r15a, Plekha4, Orai3, Net1, Mrps21, Metrnl, Degs1, Ddx59, Cdc37l1, Rpl5, Plod1, Pdss2,
H2-K1, E4f1, Adpgk, Clk4, BC049762, Rhbdf2, Il6st, Appl1, Sgo1, Pmel, Pdlim7, Cdk2, Pcna, Trex1, Tcf25, Rer1, Morn1, Zfp703, Ccnt1, Ulk2, Pdia3, Pdcd11, Nfkb2, Cln5, Catsper2,
Nxf1, Tubg1, Retreg3, Mynn, Katna1, Pkd1, Maea, Helt, Clta, Zfp809, Stk4, Ssc5d, Sipa1, Ppp1r2, Nfe2l2, Hes6, Slc72a1, Ccm2, Ttpal, Mogs, Impdh2, Fancl, Creld1, Ube3a, Sppl3,
Map1lc3b, Fbxo9, Cilk1, Psap, Cep85, Rgs2, Eif3a, Rasa1, Ptgr2, Vamp1, Tsg101, Tm9sf3, Snx3, Rasa2, Ndufaf3, Hspa8, Fibp, Cirbp, Srxn1, Slc29a2, Psme4, Cpt2, Abracl, Nol9, Manba,
Dnajb1, Azin1, Ykt6, Ptma, Prdx1, Mon2, Eps8l3, Dtd2, Tec, Slc25a39, Rps12, Map2k4, Kin, Atp5f1c, Sh2b3, Slc18a1, Serac1, Kcnj2, Gtf2h5, Atp6v1b2, Acad12, U2af1, Sfi1, Rpl27, Kmt5b,
Ccdc166, Arih1, Tti2, Ska3, Rab33b, Nipsnap3b, Mrpl57, Dynll1, Cpeb2, Ccnyl1, Zfp119b, Uspl1, Rpl22l1, Herpud1, 2310033P09Rik, Zc3h8, Snrpb, Rars2, Orc3, H2bc21, H2ac21, H2ac20, Polr3b, Hmgb2, Gpr137,
Bad, Nck1, Plag1, Gpatch2l, Ssbp1, Sdcbp, Rbks, Gusb, Gm2a, Cct8, Babam2, A130010J15Rik, Sf3b6, Rcn2, Ppil4, Plk2, Chkb, 4833420G17Rik, Trir, Kbtbd2, Vdac1, Ubl7, Topors, Tzmp1, Rps10,
Nipa2, Ddb1, Hagh, Fbxw7, Fahd1, Ercc3, Ankrd11, Spsb1, Id2, Cdk5rap1, Polr3g, Mblac2, Arfgap1, Ap3b1, Ankrd17, Slc16a13, Isoc2a, Foxo1, Tcf4, Serp1, Rnf216, Pafah1b1, Map2k2, Eif2a, Mphosph9,
Cdc42bpb, Mtrfr, Stard5, Pomp, Gpd2, Fbxo46, Dcpp1, Jun, Hps1, Hdhd3, Tra2a, Mterf1b, Vmac, Txnl1, Rps21, Rpl37, Peli1, Pcmt1, Pcf11, Ndufa11, Lats1, H1f2, Gsto1, Birc2, Zfp868,
Zcchc7, Nsa2, Mob1b, Gnai2, Gfm2, Cop1, Abcc10, Tuba1c, Gpx4, Edc4, Laptm4a, Daam1, Csrnp1, Tmem183a, Srd5a3, Retsat, Kctd12, Iqgap1, Elmod3, Uros, Bccip, Sod1, Hint1, Akap1, Tuba1b,
Thnsl1, Tcte3, Tbc1d14, Stat2, Sin3b, Selenot, Ppp2ca, Dynlt2a2, Ermardl1, Dynlt2a3, Enkur, Egln1, D2hgdh, Zc3hav1, Nudt7, Mpg, Ltbp3, Ddrgk1, Ywhag, Snx14, Nfkbid, Napg, Josd1, Cutc, Cox15,
Trib3, Snx7, Rc3h1, Nars1, Eef2, Ccr3, Btaf1, Tfcp2, Phyh, Gfpt1, Cgnl1, Aqr, Pmpca, Mtmr10, Mlycd, Entr1, Cdk10, Acyp2, Setd5, Naca, Mpc1, Ints14, Hspa1l, Hspa1a, Gabarapl2,
Uqcr11, Tpcn2, Sfpq, Rps3a1, Rab11fip2, Psmd11, Kdg4, Man2b1, Fbxw4, Sap30, Proca1, Gfod1, Cul5, Cdk12, Atp1b3, Zfp397, Usp8, Slc37a4, Gcnt2, Eif2b5, Cdc42se2, Zfp930, Slc35e4, Nfkbiz, Dnaaf2,
Zc3h13, Tcta, Rnf185, Rhoa, Manf, Rasgrp3, Mrpl49, Mcat, Map3k2, Fau, B3galnt2, Arpc1b, Pdcd7, Hars2, Hars1, Clcf1, Washc2, Vars2, Tomm5, Puf60, Preb, Otulinl, Nol7, Nfat5, Mtmr9,
Meak7, Daglb, Raf1, Mrgprf, Mlf2, Hdac4, Ccdc15, Ascc3, Wdr1, Usp34, Trnau1ap, Rps27l, Cstb, Card19, Apc, Alg14, Zfp382, Sod2, Snx1, Sde2, Rmdn1, Ppif, Slc61a1, Kansl2, Flcn,
Arrdc1, Rpl13, Fmc1, Slc25a32, Pgk1, Nsun4, Insig2, Dcaf13, Bloc1s2, Adprh, Tmco1, Timmdc1, Stk11, Irf2bp2, Ttc27, Susd6, Ss18, Samd1, Ppia, Pgrmc1, Mmp9, Chuk, Cdc37, Snx29, Mafb,
Ints13, Fgfr1op2, Fech, Taok1, Slco4a1, Pitpnb, Zswim7, Zfp319, Usb1, Ttc19, Tob2, Rpl36al, Mgat2, Ctbs, Rsph3a, Ptbp1, Npm1, Hexim1, Fdft1, Dync1li1, B230219D22Rik, Asxl2, Zswim8, Zfp800, Zfp706,
Zdhhc14, Tmem39a, Rps27rt, Rmc1, Rab13, Ndel1, Hgs, Gatb, Ddhd2, Cyth3, Cdkn2c, Cbx4, Arl16, Crot, Sp3, Slc52a2, Mterf1a, Golph3, Fbxl6, Dhps, Bcl2l11, Add1, Sgpl1, Rplp1, Pikfyve,
Pacc1, Idh1, Hilpda, Ahctf1, Pms1, Ormdl1, Mtf1, Lrrc28, Uqcrfs1, Mapkbp1, Lrrc56, Ifna6, Hras, Drc8, Clp1, Cfl1, Bag3, Wdr37, Tmsb10, Pkm, Hexb, Ctsd, Anxa8, Ermardl2, Ube2s,
Tpi1, Snx21, Ppfia1, Pcyox1, Ifitm2, Edf1, Tmem134, Tbc1d7, Son, Pih1d1, Gart, Aldh16a1, Aip, Zfp428, Tmsb4x, Pstk, Lyn, Traf7, Pum2, Dr1, Zfp119a, Tmem234, Rpl17, Pccb, Erbin,
Eif3i, Slc38a12, Ppm1g, Ndufa12, Nat9, Leng1, Fmn1, Fam174c, D3Ertd751e, Sptssa, Rpl12, Rbm34, Prpf39, Nipsnap2, Lrsam1, Ago3, Acsl1, Rbm12, Mpc2, Dnajc30, Dcaf6, Cpne1, Coro1b, Bud23, BC004004,
Ascc1, Anapc16, Spcs3, Rubcn, Rassf1, Fyttd1, Depdc7, Calu, Arrdc3, Zfp622, Rgs10, Hsd3b7, Vasp, Trip4, Tmem69, Rab11a, Grsf1, Gpbp1l1, Sigmar1, Rpl41, Rgmb, Pigw, Nprl3, Myo19, Lysmd3,
Fbxo30, Brap, Acad10, Txndc11, Psmc3ip, Pigx, Orai2, Lasp1, Cep19, Top1, Stub1, Polr2d, Phtf1, Notch2, Myo10, Mrpl4, Cycs, Atp6v1e1, Zmym2, Zcwpw2, Usp3, Rpl37a, Raph1, Rab3gap1, Psmd5,
Pigg, Nrdc, Inpp5b, Fam222b, Cnbp, Azi2, Abcb10, Tpmt, Pole4, Lrif1, Kdm1b, Vps26c, Usp42, Ube2z, Rbm15, Nupr2, Vps72, Them4, Ssbp2, Slc35a5, Sec62, Rab35, Nbn, Kif13a, Gnpat
